histone H3R17 methyltransferase activity
Xenopus laevis, Gene Ontology annotations

Catalysis of the reaction: S-adenosyl-L-methionine + (histone H3)-arginine (position 17) = S-adenosyl-L-homocysteine + (histone H3)-N-methyl-arginine (position 17). This reaction is the addition of a methyl group to the arginine residue at position 17 of histone H3.

Identifier: GO:0035642
Synonyms: histone methylase activity (H3-R17 specific); histone methyltransferase activity (H3-R17 specific); histone-arginine N-methyltransferase activity (H3-R17 specific); histone-H3R17 methyltransferase activity
Parent terms: is a protein-arginine N-methyltransferase activity; is a histone H3 methyltransferase activity
Aspect: molecular function
Evidence codes: ISS sequence or structural similarity

Genes annotated directly (1):
- carm1.S (coactivator associated arginine methyltransferase 1 S homeolog): enables, ISS
